16557592-Table2
Homo sapiens, Harmonizome dataset GeneSigDB Published Gene Signatures

Study: PMID:16557592
Link: http://genesigdb.org/genesigdb/signaturedetail.jsp?signatureId=16557592-Table2
Set type: PubMedID
Association: gene-PubMedID associations by PubMedID of publication reporting gene signature
Measurement: association by data aggregation

Genes (26):
- ARAP2 (ArfGAP with RhoGAP domain, ankyrin repeat and PH domain 2)
- BEX3 (brain expressed X-linked 3)
- CCN3 (cellular communication network factor 3)
- CLDN1 (claudin 1)
- CLEC4M (C-type lectin domain family 4 member M)
- COL6A3 (collagen type VI alpha 3 chain)
- CRYAB (crystallin alpha B)
- DCN (decorin)
- DPP3 (dipeptidyl peptidase 3)
- GABBR1 (gamma-aminobutyric acid type B receptor subunit 1)
- GPX3 (glutathione peroxidase 3)
- ID2 (inhibitor of DNA binding 2)
- IGF1R (insulin like growth factor 1 receptor)
- KRT18 (keratin 18)
- MYCBP2 (MYC binding protein 2)
- MYCN (MYCN proto-oncogene, bHLH transcription factor)
- NEXN (nexilin F-actin binding protein)
- NHERF1 (NHERF family PDZ scaffold protein 1)
- PANX1 (pannexin 1)
- PDIA4 (protein disulfide isomerase family A member 4)
- PPARG (peroxisome proliferator activated receptor gamma)
- RPL23 (ribosomal protein L23)
- RYR2 (ryanodine receptor 2)
- SERPINE1 (serpin family E member 1)
- VPS53 (VPS53 subunit of GARP complex)
- ZNF692 (zinc finger protein 692)
